Organism: Rattus norvegicus
Source: DrugCentral

Targets (8):
- Grin2c (glutamate ionotropic receptor NMDA type subunit 2C): pIC50 6.48; ion channel
- Grin2a (glutamate ionotropic receptor NMDA type subunit 2A): pIC50 6.48; ion channel
- Thrb (thyroid hormone receptor beta): pIC50 7.46; transcription factor
- Grin2d (glutamate ionotropic receptor NMDA type subunit 2D): pIC50 6.48; ion channel
- Grin2b (glutamate ionotropic receptor NMDA type subunit 2B): pIC50 6.48; ion channel
- Grin1 (glutamate ionotropic receptor NMDA type subunit 1): pIC50 6.48; ion channel
- Grin3b (glutamate ionotropic receptor NMDA type subunit 3B): pIC50 6.48; ion channel
- Grin3a (glutamate ionotropic receptor NMDA type subunit 3A): pIC50 6.48; ion channel

Compound: dextrothyroxine
